GO term: calcineurin-NFAT signaling cascade
Species: Macaca mulatta
Database: Gene Ontology annotations
Description: Any intracellular signal transduction in which the signal is passed on within the cell by activation of a member of the NFAT protein family as a consequence of NFAT dephosphorylation by Ca(2+)-activated calcineurin. The cascade begins with calcium-dependent activation of the phosphatase calcineurin. Calcineurin dephosphorylates multiple phosphoserine residues on NFAT, resulting in the translocation of NFAT to the nucleus. The cascade ends with regulation of transcription by NFAT. The calcineurin-NFAT cascade lies downstream of many cell surface receptors, including G protein-coupled receptors (GPCRs) and receptor tyrosine kinases (RTKs) that signal to mobilize calcium ions (Ca2+).
Identifier: GO:0033173
Parent terms: is a calcineurin-mediated signaling
Aspect: biological process
Evidence codes: IBA biological aspect of ancestor; IEA electronic annotation

Genes annotated directly (2):
- NFAM1 (NFAT activating protein with ITAM motif 1): involved in, IBA; IEA
- NFATC1 (nuclear factor of activated T cells 1): involved in, IBA; IEA

Genes annotated directly: involved in, IEA (7):
ADGRB2 AKAP5 LACRT PPP3CA PPP3CB PPP3CC PPP3R1

Genes annotated directly: involved in, IBA (4):
- NFAT5 (nuclear factor of activated T cells 5)
- NFATC2 (nuclear factor of activated T cells 2)
- NFATC3 (nuclear factor of activated T cells 3)
- NFATC4 (nuclear factor of activated T cells 4)
